GO term: meiotic cell cycle
Species: Dictyostelium discoideum
Database: Gene Ontology annotations
Description: Progression through the phases of the meiotic cell cycle, in which canonically a cell replicates to produce four offspring with half the chromosomal content of the progenitor cell via two nuclear divisions.
Identifier: GO:0051321
Parent terms: is a cell cycle; is a reproductive process; part of sexual reproduction
Child terms with annotated genes: meiotic cell cycle process (35)
Aspect: biological process
Evidence codes: IBA biological aspect of ancestor; IEA electronic annotation

Genes annotated directly (1):
- DDB_G0267968 (hypothetical protein): involved in, IEA

Genes annotated directly: involved in, IBA (4):
- DDB_G0281695 (hypothetical protein)
- spc98 (spindle pole body component 98)
- spc97 (spindle pole body component 97)
- rfa1 (OB fold-containing protein, nucleic acid binding)

Further genes annotated to more specific terms (35):
BRIP1, DDB_G0268216, DDB_G0269498, DDB_G0270100, DDB_G0273139, DDB_G0273611, DDB_G0278701, DDB_G0279111, DDB_G0279597, DDB_G0284139, DDB_G0284175, DDB_G0284227, DDB_G0284275, DDB_G0284387, DDB_G0284507, DDB_G0285287, DDB_G0288367, DDB_G0288725, DDB_G0290325, DDB_G0291894, DDB_G0293984, ercc4, hop2, hus1, mnd1,
mps1, mre11, msh5, mus81, rad50, rad54, rad54b, top2, top2mt, tubC
